Organism: Mus musculus
Source: Gene Ontology annotations
Aspect: cellular component
Evidence codes: IBA biological aspect of ancestor; IDA direct assay; IEA electronic annotation; IMP mutant phenotype; ISO sequence orthology; ISS sequence or structural similarity

Genes annotated directly (39):
- Bloc1s6 (biogenesis of lysosomal organelles complex-1, subunit 6, pallidin): is active in, IDA PMID:23750231
- Cdh1 (cadherin 1): located in, IDA (part of spinal cord dorsal horn) PMID:17392463
- Cdh8 (cadherin 8): is active in, IBA | located in, IDA (part of spinal cord dorsal horn) PMID:17392463
- Clcn3 (chloride channel, voltage-sensitive 3): located in, IDA (part of hippocampal neuron; part of hippocampus) PMID:15073168
- Dgki (diacylglycerol kinase, iota): located in, ISO PMID:21119615
- Elfn1 (leucine rich repeat and fibronectin type III, extracellular 1): is active in, IDA PMID:36179691
- Flrt3 (fibronectin leucine rich transmembrane protein 3): located in, ISS; ISO; IEA
- Gad1 (glutamate decarboxylase 1): located in, IDA (part of neuron; part of thalamus) PMID:11064363; IDA (part of neuron; part of globus pallidus) PMID:11064363
- Igsf3 (immunoglobulin superfamily, member 3): is active in, IDA PMID:27328461
- Kcna1 (potassium voltage-gated channel, shaker-related subfamily, member 1): located in, IDA PMID:21233214
- Kcna2 (potassium voltage-gated channel, shaker-related subfamily, member 2): is active in, IBA | located in, IDA PMID:21233214; IEA
- Kcna6 (potassium voltage-gated channel, shaker-related, subfamily, member 6): located in, IDA PMID:21233214
- Kcnab2 (potassium voltage-gated channel, shaker-related subfamily, beta member 2): located in, IDA PMID:11825900
- Kcnc1 (potassium voltage gated channel, Shaw-related subfamily, member 1): is active in, IBA
- Kcnc2 (potassium voltage gated channel, Shaw-related subfamily, member 2): is active in, IBA
- Kcnc3 (potassium voltage gated channel, Shaw-related subfamily, member 3): is active in, IBA | located in, IDA PMID:15610163
- Kcnc4 (potassium voltage gated channel, Shaw-related subfamily, member 4): is active in, IBA | located in, IDA PMID:15610163; IEA
- Npff (neuropeptide FF-amide peptide precursor): is active in, IBA | located in, ISO; IEA
- Ntrk2 (neurotrophic tyrosine kinase, receptor, type 2): is active in, IBA | located in, ISO; IEA
- Prrt2 (proline-rich transmembrane protein 2): located in, IDA PMID:29056747
- Rab5a (RAB5A, member RAS oncogene family): located in, ISS (part of hippocampal neuron); ISO
- Ror1 (receptor tyrosine kinase-like orphan receptor 1): located in, IDA PMID:27162350
- Scn9a (sodium channel, voltage-gated, type IX, alpha): located in, ISS; IEA; ISO
- Septin4 (septin 4): located in, IDA PMID:17296554
- Septin5 (septin 5): located in, IDA (part of neuron; part of thalamus) PMID:11064363; IDA (part of neuron; part of globus pallidus) PMID:11064363
- Septin6 (septin 6): located in, IDA (part of neuron; part of brain) PMID:11064363
- Septin7 (septin 7): located in, IDA (part of neuron; part of brain) PMID:11064363
- Slc1a7 (solute carrier family 1 (glutamate transporter), member 7): located in, IDA (part of rod bipolar cell) PMID:16973698
- Slc4a10 (solute carrier family 4, sodium bicarbonate cotransporter-like, member 10): located in, IDA PMID:23056253
- Slc6a3 (solute carrier family 6 (neurotransmitter transporter, dopamine), member 3): located in, IDA PMID:17296554
- Slc8a1 (solute carrier family 8 (sodium/calcium exchanger), member 1): located in, IMP (part of CA1 field of hippocampus) PMID:29274751
- Slc8a2 (solute carrier family 8 (sodium/calcium exchanger), member 2): located in, IMP (part of CA1 field of hippocampus) PMID:29274751
- Slc8a3 (solute carrier family 8 (sodium/calcium exchanger), member 3): located in, IMP (part of CA1 field of hippocampus) PMID:29274751
- Slc9a6 (solute carrier family 9 (sodium/hydrogen exchanger), member 6): located in, IDA PMID:23303939
- Snca (synuclein, alpha): is active in, IBA | located in, IDA PMID:17296554; ISO
- Syt7 (synaptotagmin VII): located in, IDA (part of dopaminergic neuron) PMID:21576241
- Tanc1 (tetratricopeptide repeat, ankyrin repeat and coiled-coil containing 1): located in, IDA (part of neuron) PMID:21068316
- Tpbg (trophoblast glycoprotein): located in, IDA (part of rod bipolar cell (sensu Mus); part of retina inner plexiform layer) PMID:31891182
- Tulp1 (TUB like protein 1): located in, IDA (part of retina) PMID:11481257

Genes annotated directly: located in, ISO; IEA (25):
- Adra2a (adrenergic receptor, alpha 2a)
- Adra2c (adrenergic receptor, alpha 2c)
- Aqp1 (aquaporin 1)
- Casr (calcium-sensing receptor)
- Ccl2 (C-C motif chemokine ligand 2)
- Chrm1 (cholinergic receptor, muscarinic 1, CNS)
- Drd2 (dopamine receptor D2)
- Elk1 (ETS transcription factor ELK1)
- Epha4 (Eph receptor A4)
- Gnrh1 (gonadotropin releasing hormone 1)
- Got1 (glutamic-oxaloacetic transaminase 1, soluble)
- Hcn1 (hyperpolarization activated cyclic nucleotide gated potassium channel 1)
- Itga2 (integrin alpha 2)
- Ntsr1 (neurotensin receptor 1)
- Oprd1 (opioid receptor, delta 1)
- Oprk1 (opioid receptor, kappa 1)
- Penk (preproenkephalin)
- Slc17a8 (solute carrier family 17 (sodium-dependent inorganic phosphate cotransporter), member 8)
- Slc18a3 (solute carrier family 18 (vesicular monoamine), member 3)
- Slc1a1 (solute carrier family 1 (neuronal/epithelial high affinity glutamate transporter, system Xag), member 1)
- Slc4a8 (solute carrier family 4 (anion exchanger), member 8)
- Srsf10 (serine and arginine-rich splicing factor 10)
- Tacr3 (tachykinin receptor 3)
- Ucn (urocortin)
- Ucn3 (urocortin 3)

Genes annotated directly: located in, ISS; ISO (5):
- Crhbp (corticotropin releasing hormone binding protein)
- Fmr1 (fragile X messenger ribonucleoprotein 1)
- Gper1 (G protein-coupled estrogen receptor 1)
- Pacsin1 (protein kinase C and casein kinase substrate in neurons 1)
- Ptprn (protein tyrosine phosphatase receptor type N)

Genes annotated directly: located in, ISO (38):
- Pcsk1 (proprotein convertase subtilisin/kexin type 1)
- Snap91 (synaptosomal-associated protein 91)
- Hnrnpk (heterogeneous nuclear ribonucleoprotein K)
- Chrm4 (cholinergic receptor, muscarinic 4)
- Anxa5 (annexin A5)
- Atp6v0d1 (ATPase, H+ transporting, lysosomal V0 subunit D1)
- Dixdc1 (DIX domain containing 1)
- Pgr (progesterone receptor)
- Cyp19a1 (cytochrome P450, family 19, subfamily a, polypeptide 1)
- Marcks (myristoylated alanine rich protein kinase C substrate)
- Grm7 (glutamate receptor, metabotropic 7)
- Htr7 (5-hydroxytryptamine (serotonin) receptor 7)
- Rapgef3 (Rap guanine nucleotide exchange factor (GEF) 3)
- Rgs10 (regulator of G-protein signalling 10)
- Synj2 (synaptojanin 2)
- Sri (sorcin)
- Grk3 (G protein-coupled receptor kinase 3)
- Chrm3 (cholinergic receptor, muscarinic 3, cardiac)
- Pdyn (prodynorphin)
- Cacna1b (calcium channel, voltage-dependent, N type, alpha 1B subunit)
- Ghrh (growth hormone releasing hormone)
- Grk2 (G protein-coupled receptor kinase 2)
- Fkbp1a (FK506 binding protein 1a)
- Trpv1 (transient receptor potential cation channel, subfamily V, member 1)
- Nsf (N-ethylmaleimide sensitive fusion protein)
- Hap1 (huntingtin-associated protein 1)
- Hnrnpr (heterogeneous nuclear ribonucleoprotein R)
- Slc18a2 (solute carrier family 18 (vesicular monoamine), member 2)
- Glul (glutamate-ammonia ligase)
- Drd4 (dopamine receptor D4)
- Kcnk2 (potassium channel, subfamily K, member 2)
- Amph (amphiphysin)
- Kcnip3 (Kv channel interacting protein 3, calsenilin)
- Arpc2 (actin related protein 2/3 complex, subunit 2)
- Chrm2 (cholinergic receptor, muscarinic 2, cardiac)
- Drd1 (dopamine receptor D1)
- Pebp1 (phosphatidylethanolamine binding protein 1)
- Bin1 (bridging integrator 1)

Genes annotated directly: is active in, IBA | located in, ISO (4):
Sncg Nts Crhr2 Sncb

Further genes annotated to more specific terms (108):
- Aak1 (AP2 associated kinase 1)
- Actb (actin, beta)
- Actg1 (actin, gamma, cytoplasmic 1)
- Adcyap1 (adenylate cyclase activating polypeptide 1)
- Adora1 (adenosine A1 receptor)
- Ap1s1 (adaptor protein complex AP-1, sigma 1)
- Ap3d1 (adaptor-related protein complex 3, delta 1 subunit)
- Atp1a3 (ATPase, Na+/K+ transporting, alpha 3 polypeptide)
- Bdnf (brain derived neurotrophic factor)
- Blvrb (biliverdin reductase B)
- Cacna1a (calcium channel, voltage-dependent, P/Q type, alpha 1A subunit)
- Cad (carbamoyl-phosphate synthetase 2, aspartate transcarbamylase, and dihydroorotase)
- Calb1 (calbindin 1)
- Calb2 (calbindin 2)
- Calca (calcitonin/calcitonin-related polypeptide, alpha)
- Calm1 (calmodulin 1)
- Calm2 (calmodulin 2)
- Calm3 (calmodulin 3)
- Cck (cholecystokinin)
- Cckar (cholecystokinin A receptor)
- Cnga1 (cyclic nucleotide gated channel alpha 1)
- Cngb1 (cyclic nucleotide gated channel beta 1)
- Cplx1 (complexin 1)
- Cplx2 (complexin 2)
- Cplx3 (complexin 3)
- Cplx4 (complexin 4)
- Cyfip1 (cytoplasmic FMR1 interacting protein 1)
- Dbh (dopamine beta hydroxylase)
- Dpysl2 (dihydropyrimidinase-like 2)
- Erc2 (ELKS/RAB6-interacting/CAST family member 2)
- Esr1 (estrogen receptor 1 (alpha))
- Gabrb3 (GABRB3, gamma-aminobutyric acid type A receptor subunit beta 3)
- Git1 (GIT ArfGAP 1)
- Git2 (GIT ArfGAP 2)
- Glra1 (glycine receptor, alpha 1 subunit)
- Gria2 (glutamate receptor, ionotropic, AMPA2 (alpha 2))
- Gria3 (glutamate receptor, ionotropic, AMPA3 (alpha 3))
- Gria4 (glutamate receptor, ionotropic, AMPA4 (alpha 4))
- Grik1 (glutamate receptor, ionotropic, kainate 1)
- Grik2 (glutamate receptor, ionotropic, kainate 2 (beta 2))
- Grik3 (glutamate receptor, ionotropic, kainate 3)
- Grik4 (glutamate receptor, ionotropic, kainate 4)
- Grik5 (glutamate receptor, ionotropic, kainate 5 (gamma 2))
- Grin1 (glutamate receptor, ionotropic, NMDA1 (zeta 1))
- Grin2a (glutamate receptor, ionotropic, NMDA2A (epsilon 1))
- Grin2b (glutamate receptor, ionotropic, NMDA2B (epsilon 2))
- Grip1 (glutamate receptor interacting protein 1)
- Grm4 (glutamate receptor, metabotropic 4)
- Hcn3 (hyperpolarization-activated, cyclic nucleotide-gated K+ 3)
- Hcn4 (hyperpolarization-activated, cyclic nucleotide-gated K+ 4)
- Hspa8 (heat shock protein family A (Hsp70) member 8)
- Htr1b (5-hydroxytryptamine (serotonin) receptor 1B)
- Ilk (integrin linked kinase)
- Itsn1 (intersectin 1 (SH3 domain protein 1A))
- Kcna3 (potassium voltage-gated channel, shaker-related subfamily, member 3)
- Kcnma1 (potassium large conductance calcium-activated channel, subfamily M, alpha member 1)
- Kcnq5 (potassium voltage-gated channel, subfamily Q, member 5)
- L1cam (L1 cell adhesion molecule)
- Lrrk2 (leucine-rich repeat kinase 2)
- Mical1 (microtubule associated monooxygenase, calponin and LIM domain containing 1)
- Mpp4 (membrane protein, palmitoylated 4 (MAGUK p55 subfamily member 4))
- Mylk2 (myosin, light polypeptide kinase 2, skeletal muscle)
- Napa (N-ethylmaleimide sensitive fusion protein attachment protein alpha)
- Napb (N-ethylmaleimide sensitive fusion protein attachment protein beta)
- Ncs1 (neuronal calcium sensor 1)
- Nmu (neuromedin U)
- Nos1 (nitric oxide synthase 1, neuronal)
- Npy (neuropeptide Y)
- Ophn1 (oligophrenin 1)
- Opn1sw (opsin 1 (cone pigments), short-wave-sensitive (color blindness, tritan))
- Oxt (oxytocin)
- P2rx2 (purinergic receptor P2X, ligand-gated ion channel, 2)
- P2rx3 (purinergic receptor P2X, ligand-gated ion channel, 3)
- P2rx4 (purinergic receptor P2X, ligand-gated ion channel 4)
- P2rx7 (purinergic receptor P2X, ligand-gated ion channel, 7)
- Pclo (piccolo (presynaptic cytomatrix protein))
- Pfn2 (profilin 2)
- Pnmt (phenylethanolamine-N-methyltransferase)
- Polg (polymerase (DNA directed), gamma)
- Ppp2ca (protein phosphatase 2 (formerly 2A), catalytic subunit, alpha isoform)
- Prkca (protein kinase C, alpha)
- Prkcb (protein kinase C, beta)
- Prkcg (protein kinase C, gamma)
- Prkn (parkin RBR E3 ubiquitin protein ligase)
- Prnp (prion protein)
- Prph (peripherin)
- Prss12 (serine protease 12 neurotrypsin (motopsin))
- Ptprn2 (protein tyrosine phosphatase receptor type N polypeptide 2)
- Rab3a (RAB3A, member RAS oncogene family)
- Rapgef4 (Rap guanine nucleotide exchange factor (GEF) 4)
- Rimbp2 (RIMS binding protein 2)
- Rpl26 (ribosomal protein L26)
- Scgn (secretagogin, EF-hand calcium binding protein)
- Slc18a1 (solute carrier family 18 (vesicular monoamine), member 1)
- Slc32a1 (solute carrier family 32 (GABA vesicular transporter), member 1)
- Stx3 (syntaxin 3)
- Synj1 (synaptojanin 1)
- Syp (synaptophysin)
- Syt11 (synaptotagmin XI)
- Tbc1d24 (TBC1 domain family, member 24)
- Th (tyrosine hydroxylase)
- Tnn (tenascin N)
- Tprg1l (transformation related protein 63 regulated 1 like)
- Tspoap1 (TSPO associated protein 1)
- Unc13a (unc-13 homolog A)
- Unc13b (unc-13 homolog B)
- Unc13c (unc-13 homolog C)
- Ush2a (usherin)

GO term: axon terminus
Terminal inflated portion of the axon, containing the specialized apparatus necessary to release neurotransmitters. The axon terminus is considered to be the whole region of thickening and the terminal button is a specialized region of it.
Identifier: GO:0043679
Synonyms: axon terminal; nerve ending
Parent terms: is a neuron projection terminus; is a presynapse; part of distal axon
Child terms with annotated genes: terminal bouton (99); calyx of Held (37); cone cell pedicle (5)
